Set: PMC4196925-pone.0109760.s005.xlsx-Supp Table 1 Genes In Immune mo-STAT2 Mod STAT2
Species: Homo sapiens
Database: Enrichr library Rummagene transcription factors
Study: PMC4196925
Set type: gene sets mined from supplementary tables of open-access papers
Resource: https://rummagene.com/

Genes (89):
ZCCHC2, STAT2, ABTB2, HERC6, RNF213, RSAD2, OASL, TNK2, PARP10, DHX58, IFIT2, DRAP1, GBP3, XRN1, SPATS2L, PML, STAT1, APOL1, NUB1, IFIT1, FANCA, TNFSF13B, TMEM123, MICA, PNPT1,
USP18, OAS1, APOL2, TRAFD1, ANKFY1, IFI44, OAS2, MNDA, ACO1, CMPK2, RBCK1, RTP4, SHFL, IFI35, NT5C3A, LAMP3, ISG15, XAF1, ZBP1, GBP2, SAMD9L, TRIM38, TRIM26, PHF11, MX1,
LAP3, CMTR1, KIAA0319L, IFI44L, PARP14, DTX3L, RUBCN, SERPING1, EXOC3L1, AGRN, UBE2L6, KPTN, RIGI, MX2, NAPA, GTPBP2, DDX60, MIA3, PYHIN1, IRF7, BATF2, EPSTI1, TNFSF10, IFIH1, PARP9,
SMTNL1, PARP12, MICB, EIF2AK2, GBP1, SRGAP2, OAS3, IFIT1B, TDRD7, TREX1, TOR1B, IFIT3, USP41P, USP25
